Organism: Homo sapiens
Source: Gene Ontology annotations
Aspect: biological process
Evidence codes: IDA direct assay; IEA electronic annotation; ISS sequence or structural similarity

Genes annotated directly (3):
- ATG16L1 (autophagy related 16 like 1): involved in, IDA PMID:29317426; IDA PMID:33586810; IEA
- ATG4B (autophagy related 4B cysteine peptidase): involved in, IDA PMID:33909989
- ZNF418 (zinc finger protein 418): involved in, ISS

Further genes annotated to more specific terms (19):
- ATG12 (autophagy related 12)
- ATG13 (autophagy related 13)
- ATG2A (autophagy related 2A)
- ATG2B (autophagy related 2B)
- ATG4A (autophagy related 4A cysteine peptidase)
- ATG4C (autophagy related 4C cysteine peptidase)
- ATG4D (autophagy related 4D cysteine peptidase)
- ATG5 (autophagy related 5)
- ATG7 (autophagy related 7)
- ATG9A (autophagy related 9A)
- ATG9B (autophagy related 9B)
- RB1CC1 (RB1 inducible coiled-coil 1)
- SNX30 (sorting nexin family member 30)
- SNX7 (sorting nexin 7)
- ULK1 (unc-51 like autophagy activating kinase 1)
- ULK2 (unc-51 like autophagy activating kinase 2)
- ULK3 (unc-51 like kinase 3)
- VPS4A (vacuolar protein sorting 4 homolog A)
- VPS4B (vacuolar protein sorting 4 homolog B)

GO term: microautophagy
A type of autophagy where cytosolic components are ingested by late endosomes, lysosomes or yeast-type lytic vacuoles by direct invagination of the compartment membrane without prior sequestration into an autophagosome. The engulfing membranes fuse, resulting in the lysosomal delivery of the cargo wrapped in a single membrane derived from the invaginated lysosomal membrane.
Identifier: GO:0016237
Parent terms: is a autophagy
Child terms with annotated genes: piecemeal microautophagy of the nucleus (18); late endosomal microautophagy (2)
